Organism: Drosophila melanogaster
Source: FlyEnrichr library GO Molecular Function 2018
Set type: genes annotated to a Gene Ontology molecular function

Genes (29):
Rhau, Tfb1, rec, Xpd, Msh6, Hel89B, RecQ4, rad50, spn-D, CG11403, Rtel1, spel1, hay, Tfb4, rept, kis, polybromo, dom, Blm, brm, Ino80, nbs, Marcal1, Iswi, lds,
spn-A, pont, Top2, mle

Gene list: DNA-dependent ATPase activity (GO:0008094)
